Disease: conjunctival disease
Species: Mus musculus
Database: Alliance of Genome Resources disease annotations
Description: An eye disease affecting the conjunctiva, which is the mucous membrane surrounding the eye and interior of the eyelids.
Identifier: DOID:4251
Synonyms: conjunctival diseases
Parent terms: is a eye disease
Child terms with annotated genes: ocular pterygium-digital keloid dysplasia syndrome (1); ring dermoid of cornea (1); cicatricial pemphigoid (6); pharyngoconjunctival fever (1); conjunctivochalasis (5); conjunctivitis (51); Conjunctival Neoplasms (1)
Evidence codes: IEA electronic annotation

Associated genes (3):
- Clu (clusterin): marker via orthology, IEA based on CLU (Hsa)
- Il6 (interleukin 6): marker via orthology, IEA based on IL6 (Hsa)
- Tnfaip6 (tumor necrosis factor alpha induced protein 6): marker via orthology, IEA based on TNFAIP6 (Hsa)

Further genes annotated to more specific terms (62):
- Adam3 (ADAM metallopeptidase domain 3)
- C3 (complement component 3)
- Ccl11 (C-C motif chemokine ligand 11)
- Ccl12 (C-C motif chemokine ligand 12)
- Ccl5 (C-C motif chemokine ligand 5)
- Ccl7 (C-C motif chemokine ligand 7)
- Ccr5 (C-C motif chemokine receptor 5)
- Cfb (complement factor B)
- Col1a1 (collagen, type I, alpha 1)
- Crp (C-reactive protein, pentraxin-related)
- Fas (Fas cell surface death receptor)
- Gstp1 (glutathione S-transferase, pi 1)
- Gstp2 (glutathione S-transferase, pi 2)
- Gstp3 (glutathione S-transferase pi 3)
- H2-Ab1 (histocompatibility 2, class II antigen A, beta 1)
- H2-D1 (histocompatibility 2, D region locus 1)
- H2-Eb1 (histocompatibility 2, class II antigen E beta)
- H2-Eb2 (histocompatibility 2, class II antigen E beta2)
- H2-K1 (histocompatibility 2, K1, K region)
- H2-L (histocompatibility 2, D region locus L)
- H2-M10.1 (histocompatibility 2, M region locus 10.1)
- H2-M10.2 (histocompatibility 2, M region locus 10.2)
- H2-M10.4 (histocompatibility 2, M region locus 10.4)
- H2-M2 (histocompatibility 2, M region locus 2)
- H2-M3 (histocompatibility 2, M region locus 3)
- H2-Q1 (histocompatibility 2, Q region locus 1)
- H2-Q10 (histocompatibility 2, Q region locus 10)
- H2-Q2 (histocompatibility 2, Q region locus 2)
- H2-Q4 (histocompatibility 2, Q region locus 4)
- H2-Q6 (histocompatibility 2, Q region locus 6)
- H2-Q7 (histocompatibility 2, Q region locus 7)
- H2-Q8 (histocompatibility 2, Q region locus 8)
- H2-T23 (histocompatibility 2, T region locus 23)
- Icam1 (intercellular adhesion molecule 1)
- Ifng (interferon gamma)
- Il10 (interleukin 10)
- Il13 (interleukin 13)
- Il17a (interleukin 17A)
- Il1rn (interleukin 1 receptor antagonist)
- Il4ra (interleukin 4 receptor, alpha)
- Irf1 (interferon regulatory factor 1)
- Lamp2 (lysosomal-associated membrane protein 2)
- Lck (lck proto-oncogene, Src family tyrosine kinase)
- Maml1 (mastermind like transcriptional coactivator 1)
- Mmp2 (matrix metallopeptidase 2)
- Mmp3 (matrix metallopeptidase 3)
- Mmp9 (matrix metallopeptidase 9)
- Muc1 (mucin 1, transmembrane)
- Muc16 (mucin 16)
- Muc2 (mucin 2)
- Muc4 (mucin 4)
- Muc5ac (mucin 5, subtypes A and C, tracheobronchial/gastric)
- Pdgfrb (platelet derived growth factor receptor, beta polypeptide)
- Pitx2 (paired-like homeodomain transcription factor 2)
- Pla2g2a (phospholipase A2, group IIA (platelets, synovial fluid))
- Plg (plasminogen)
- Ptafr (platelet-activating factor receptor)
- Tlr2 (toll-like receptor 2)
- Tlr4 (toll-like receptor 4)
- Tlr9 (toll-like receptor 9)
- Tnc (tenascin C)
- Tnf (tumor necrosis factor)
